Organism: Homo sapiens
Source: Alliance of Genome Resources disease annotations
Evidence codes: IAGP association of genotype and phenotype

Associated genes (1):
- KDM2B (lysine demethylase 2B): implicated, IAGP

Disease: neurodevelopmental disorder with congenital cardiac defects and variable renal and ocular abnormalities
A autosomal dominant intellectual developmental disorder characterized by global developmental delay with hypotonia, mildly delayed walking and speech acquisition, impaired intellectual development ranging from learning difficulties to severe cognitive impairment, behavioral abnormalities or autistic features, and congenital heart defects that has material basis in heterozygous mutation in the KDM2B gene on chromosome 12q24.
Identifier: DOID:0070694
Synonyms: NEDCRO
Parent terms: is a autosomal dominant intellectual developmental disorder
